PMC9928866-Table1.DOCX-10-EN2 2 EN2
Homo sapiens, Enrichr library Rummagene transcription factors

Study: PMC9928866
Set type: gene sets mined from supplementary tables of open-access papers
Resource: https://rummagene.com/

Genes (13):
- SRY (sex determining region Y)
- FOXF2 (forkhead box F2)
- NR4A1 (nuclear receptor subfamily 4 group A member 1)
- MAFA (MAF bZIP transcription factor A)
- E4F1 (E4F transcription factor 1)
- PITX2 (paired like homeodomain 2)
- GTF2IRD1 (GTF2I repeat domain containing 1)
- LEF1 (lymphoid enhancer binding factor 1)
- NR4A2 (nuclear receptor subfamily 4 group A member 2)
- MAX (MYC associated transcriptional regulator X)
- TCF3 (transcription factor 3)
- TBP (TATA-box binding protein)
- SPI1 (Spi-1 proto-oncogene)
